Gene set: hsa-miR-592
Species: Homo sapiens
Database: Harmonizome dataset TargetScan Predicted Nonconserved microRNA Targets
Description: microRNA 592. microRNAs (miRNAs) are short (20-24 nt) non-coding RNAs that are involved in post-transcriptional regulation of gene expression in multicellular organisms by affecting both the stability and translation of mRNAs. miRNAs are transcribed by RNA polymerase II as part of capped and polyadenylated primary transcripts (pri-miRNAs) that can be either protein-coding or non-coding. The primary transcript is cleaved by the Drosha ribonuclease III enzyme to produce an approximately 70-nt stem-loop precursor miRNA (pre-miRNA), which is further cleaved by the cytoplasmic Dicer ribonuclease to generate the mature miRNA and antisense miRNA star (miRNA*) products. The mature miRNA is incorporated into a RNA-induced silencing complex (RISC), which recognizes target mRNAs through imperfect base pairing with the miRNA and most commonly results in translational inhibition or destabilization of the target mRNA. The RefSeq represents the predicted microRNA stem-loop. [provided by RefSeq, Sep 2009] (NCBI Entrez Gene Database, 693177)
Link: http://www.targetscan.org/cgi-bin/targetscan/vert_70/targetscan.cgi?mirg=hsa-miR-592
Set type: microRNA
Association: target gene-microRNA associations predicted using nonconserved miRNA seed sequences
Measurement: association by computational motif search

Genes (324):
CHGB, CLIP1, SNX29, DNAJC24, AP1S3, PAFAH1B1, ANHX, GCSAML, IQCB1, PRUNE2, CARTPT, MRPL22, CFAP44, XG, PDE1C, ZNF134, BST1, KCNA2, OPA3, BARX1, CLPX, ROCK1, DEK, NETO1, FAM13C,
MXRA7, CD200, TRDN, MITF, LOC100132146, PRELID2, GBP5, ANKRD36B, PRR23A, DSE, RRN3, LY9, STPG2, ARFGEF3, NSL1, UNC5D, GPD2, ATP1A4, ABCC6, GPR65, ULBP1, RAG2, TAF2, SART1, TGFB2,
NR2E1, CTCFL, MRPL49, HLTF, ITPRIPL2, CLDND1, RNF10, CP, DEPTOR, ADGRE2, CXADR, XCL1, SRSF3, DNAJC18, CEACAM21, SLC30A10, PLAAT5, PPCS, ISCA1, PEX5, QSOX1, ARHGAP6, ACAA2, TMEM132B, ALPK1,
ASB7, SLC18A2, ZNF75D, ATMIN, PRIM2, LAMC1, CARD16, ZNF230, TNFSF10, SCD5, SPARC, THAP5, PRG4, ID2, CNTN6, GMFB, THG1L, RABGAP1L, UGT2A3, CA2, MS4A4A, C6orf120, ANGPT2, PUDP, STN1,
ACACA, FAM91A1, SPATA13, CNRIP1, C1orf94, EXD2, CERS2, GRID2IP, CTSV, SCD, ZNF626, CCDC149, CLVS1, TXNDC12, SYT14, NNT, SIAH3, UGT2A2, UGT2A1, RLN2, MICAL2, KLHL29, PAG1, SLC39A10, SGPL1,
AKAP19, WNT7B, IRF4, MR1, FOXK2, SLC12A2, TMED10, SLFN11, RNF128, IL11, ANGPTL1, PTBP1, STAT1, CCKBR, KPNA3, ST7, GM2A, TNF, PRKN, KIF5B, ZNF473, EAF1, SLFN13, NFIA, HSF5,
SPHKAP, ERMN, GPC5, ADAMTSL4, ITPR2, SUPT5H, TSC22D1, MYSM1, CDK14, SESTD1, EXOSC8, TRIM35, NRG4, REEP3, L3MBTL1, LHCGR, USH2A, HNRNPH3, KLF1, CCDC62, CRISPLD1, VPS36, USP38, MED21, PMAIP1,
TTC21A, PHLDB2, PIGL, AKAP7, XAF1, ILDR1, CD24, KCTD12, GIMAP1, SLC25A43, COL8A1, CAPN13, GIN1, GABRG1, CDC50A, DCLK1, PTCHD1, MAGT1, PODXL, ZC3H15, L3MBTL3, SMIM8, TSFM, ANKRD13C, SLC13A1,
KLRC3, TXNL1, NEDD4, PTCRA, MTFR2, CPNE3, DNAJB14, HHLA1, FCGR1A, FGL2, IFT88, ACSL6, TENT5A, SPTLC3, TMPRSS13, WLS, CCNI2, HMGB3, MPP1, OR2C3, VWA8, KATNAL1, KCNT2, HMBOX1, TLR1,
CRYZL1, MMAA, PRPH2, CNOT1, MYCBP, MYB, PPP1R16B, PDE6D, EPB41L4A, BOD1L1, PHF24, CRISP1, COX6C, TCEAL6, CAMK2D, COL5A1, FGFR1OP2, RSL1D1, ZFP30, PDE3B, LDLR, PAPSS1, TJP2, RPA2, SHB,
TAF1B, AARS2, NPHS1, ICE1, ABL2, SENP7, GLIPR1L2, SUSD4, KLF11, VPS13C, SCN9A, SYCE1, RCOR3, ATP10B, ACKR4, KIAA0753, DPH6, ZNF705D, KIAA0040, SFT2D3, RABIF, OTUD4, SKA1, GRM6, RCN2,
ASB11, KANK1, WNT2, LZTS3, ACTA1, EML1, TRIM5, MED28, AKAP6, TRIM62, PSG1, TNFSF14, TESMIN, MAGEE2, ORAI1, CUTC, CHN2, PIGH, WDR64, SP100, ZSCAN5A, SPTBN1, IFNGR2, MSC, ZNF12,
TMEM106B, VANGL1, INHBC, MIMS1, ADGRG7, AGBL4, TMEM39A, SERPINB5, KDM4E, SH3GL3, PLEKHA6, DENND4C, IL20RA, TMED2, NCBP3, EOGT, LRP1B, ADSS1, KLHL12, HECTD2, LSM11, SNTB1, BRIP1, SP2
